GO term: male somatic sex determination
Species: Mus musculus
Database: Gene Ontology annotations
Description: The determination of sex and sexual phenotypes in a male organism's soma.
Identifier: GO:0019102
Parent terms: is a somatic sex determination; is a male sex determination
Aspect: biological process
Evidence codes: IMP mutant phenotype

Genes annotated directly (1):
- Ar (androgen receptor): acts upstream of or within, IMP PMID:5452809
